nucleotide-excision repair
Sus scrofa, Gene Ontology annotations

A DNA repair process in which a small region of the strand surrounding the damage is removed from the DNA helix as an oligonucleotide. The small gap left in the DNA helix is filled in by the sequential action of DNA polymerase and DNA ligase. Nucleotide excision repair recognizes a wide range of substrates, including damage caused by UV irradiation (pyrimidine dimers and 6-4 photoproducts) and chemicals (intrastrand cross-links and bulky adducts).

Identifier: GO:0006289
Synonyms: NER; pyrimidine-dimer repair, DNA damage excision
Parent terms: is a DNA repair
Child terms with annotated genes: nucleotide-excision repair, DNA damage recognition (1); transcription-coupled nucleotide-excision repair (6); nucleotide-excision repair, preincision complex assembly (1); nucleotide-excision repair, DNA gap filling (5); nucleotide-excision repair involved in interstrand cross-link repair (2)
Aspect: biological process
Evidence codes: IBA biological aspect of ancestor; IEA electronic annotation; ISS sequence or structural similarity

Genes annotated directly (1):
- TP53 (tumor protein p53): involved in, ISS

Genes annotated directly: involved in, IEA; IBA (7):
ERCC2, ERCC5, GTF2H1, GTF2H2C, GTF2H3, GTF2H4, XPC

Genes annotated directly: involved in, IBA (5):
BRIP1 BIVM HUS1 FANCC RPA2

Genes annotated directly: involved in, IEA (13):
- RAD23A (RAD23 homolog A, nucleotide excision repair protein)
- KAT5 (lysine acetyltransferase 5)
- COMMD1 (copper metabolism domain containing 1)
- XPA (XPA, DNA damage recognition and repair factor)
- DDB2 (damage specific DNA binding protein 2)
- OGG1 (8-oxoguanine DNA glycosylase)
- POLL (DNA polymerase lambda)
- MNAT1 (MNAT1 component of CDK activating kinase)
- SLX4 (SLX4 structure-specific endonuclease subunit)
- GTF2H5 (general transcription factor IIH subunit 5)
- BRCA2 (BRCA2 DNA repair associated)
- RAD23B (RAD23 homolog B, nucleotide excision repair protein)
- ERCC3 (ERCC excision repair 3, TFIIH core complex helicase subunit)

Genes annotated directly: involved in, IBA; IEA (5):
CETN2, ERCC1, RPA1, NTHL1, RPA3

Further genes annotated to more specific terms (12):
ERCC4, ERCC8, LIG4, POLD1, POLD3, POLE, POLK, POLR2I, RBX1, USP7, UVSSA, XAB2
